Organism: Drosophila melanogaster
Source: FlyEnrichr library GO Biological Process GeneRIF Predicted zscore
Set type: genes predicted for the term from their co-expression with genes already linked to it

Genes (19):
- aPKC (atypical protein kinase C)
- chm (chameau)
- CtBP (C-terminal Binding Protein)
- Dcp-1 (Death caspase-1)
- EcR (Ecdysone receptor)
- Eph (Eph receptor tyrosine kinase)
- Ephrin (ephrin)
- fz (frizzled)
- Mad (Mothers against dpp)
- Pc (Polycomb)
- pho (pleiohomeotic)
- Pten (Phosphatase and tensin homolog)
- r2d2 (r2d2)
- SkpA (SKP1-related A)
- Su(H) (Suppressor of Hairless)
- SuUR (Suppressor of Under-Replication)
- Sxl (Sex lethal)
- Traf6 (TNF-receptor-associated factor 6)
- Utx (Utx histone demethylase)

Set: oocyte fate determination (GO:0030716)
